# MP_ABNORMAL_AORTICOPULMONARY_SEPTUM_MORPHOLOGY

Organism: Mus musculus
Source: MSigDB 2026.2.Mm, Mammalian Phenotype Ontology

any structural anomaly of the spiral septum that separates the truncus arteriosus into a ventral pulmonary trunk and the dorsal aorta

Members (68):
Adam19 Aldh1a2 Ate1 Bmpr2 Brd2 Carm1 Cc2d2a Ccp110 Cert1 Chrd Chtop Cited2 Cplane1 Cplane2 Dhx35 Dock1 Dvl2 Dvl3 Ece1 Ednra Flna Foxp1 Fuz Gata3 Hoxa3
Ift140 Ift88 Jun Lama5 Lrp2 Ltbp1 Mecom Meis2 Morc2a Mosmo Mrtfb Ndst1 Nf1 Nrp1 Ntf3 Nxn Parva Pax3 Pbx1 Pcsk5 Pcsk6 Pierce1 Plxnd1 Pnn Psph
Qsox1 Rdh10 Rxra Sema3c Setd5 Sh3pxd2a Snx17 Sox11 Sox4 Ssr1 Ssr2 Tab1 Tbc1d32 Tbx1 Tfap2a Vegfa Wdpcp Wnt5a

Exact source: MP:0010650
